nephronophthisis 1
Homo sapiens, GenCC gene-disease validity submissions

Identifier: MONDO:0009728

Genes (7):
- GLIS2 (GLIS family zinc finger 2): supportive (autosomal recessive, Orphanet) PMID:17618285
- MAPKBP1 (mitogen-activated protein kinase binding protein 1): supportive (autosomal recessive, Orphanet) PMID:28089251
- WDR19 (WD repeat domain 19): supportive (autosomal recessive, Orphanet) PMID:22019273
- ANKS6 (ankyrin repeat and sterile alpha motif domain containing 6): supportive (autosomal recessive, Orphanet) PMID:23793029
- ADAMTS9 (ADAM metallopeptidase with thrombospondin type 1 motif 9): supportive (autosomal recessive, Orphanet) PMID:30609407
- NPHP4 (nephrocystin 4): supportive (autosomal recessive, Orphanet)
- NPHP1 (nephrocystin 1): definitive (autosomal recessive, ClinGen) PMID:15661758 PMID:16762963; strong (autosomal recessive, Labcorp Genetics (formerly Invitae)) PMID:23559409; supportive (autosomal recessive, Orphanet); definitive (autosomal recessive, G2P) PMID:8852662 PMID:9326933; 1 more
